GP2D
Homo sapiens, Harmonizome dataset Achilles Cell Line Gene Essentiality Profiles

Set type: cell line
Association: gene-cell line associations by sensitivity of cell line to gene knockdown
Measurement: relative cell proliferation

Increased fitness (288):
NELL1, ATP6V1H, GTF2A2, SUCLG2, ARL13B, PHLPP2, MMP27, ZNRF2, G3BP1, NT5C1B-RDH14, USP13, IL20, KLK1, ARFGAP3, TMEM234, HSDL1, NAA25, COL11A1, ASPH, G6PC2, ATP10A, UBAP1, PIR, FGD5, SERPING1,
CDH20, WNT2B, HNRNPA0, BBS4, GALNTL5, PDGFRA, USP10, FPGS, AGTR1, PIR-FIGF, MS4A7, RUFY1, DGKB, RNF112, BMP5, DMBT1, UBE4B, SLC7A5, PLAG1, IGF2R, ABHD10, MTMR1, NPTN, GPX5, TSC22D4,
TRPS1, EPHA7, OR51T1, TRIP12, HOXB4, PIK3C2G, PMS2, NDOR1, ABR, NDUFB9, TRIP11, TRPV2, WWP2, LAMA3, PYROXD1, MAPT, AQP3, BTF3, BACH2, DUXA, EFEMP1, ZNF253, PTDSS2, SLC6A9, FGD1,
LMO1, FBLN1, PEX5, ZFYVE16, FLNB, THRB, ADSS1, GGH, IFT27, MBD1, HSD17B12, ERF, TWIST1, H1-10, PDHB, ZNF569, AKR1D1, PEG3, ATG4B, ADRB2, UBE2G1, RASD2, SPOCK1, FUT8, ATP1A1,
PCDH17, ALG12, GAL, SSX6P, MGAT1, ADAMTS18, SULT4A1, IRAG2, ITGB4, GPR151, AMY2A, PTS, MAP2K4, RPGR, IKZF4, ATP6V0A1, SOCS4, RNF146, CUL9, LANCL2, NID1, CTDNEP1, KLHL9, PARP12, OR2T12,
SIX4, DNASE2B, SSX7, COG3, HAND2, EFNB2, PTER, PKD2L2, FAHD1, LRP6, BTF3L4, ATP6V0E1, TNS1, SOX10, MGP, IGF2BP1, ZNF619, KCNE4, CACNG4, PRKY, TRAF4, SLCO1B1, BAZ2B, COL4A2, RGS11,
UGT2B28, CLDN8, PREPL, PSMA8, FETUB, SLC22A13, ETNK1, ZNF513, KRT17, SLCO2A1, EPC1, SSX8P, LBP, ACTC1, HS3ST3B1, GPR142, DHH, ASAH2, API5, B4GALT7, KYNU, PYCR2, PPP1R14C, R3HDM2, PXK,
DCLK3, NCBP3, ACTN4, PLD6, ZNF329, STX1B, ALDOC, MC5R, TAS2R4, TUBB8, PZP, OR6B3, HYOU1, TAS2R14, CASR, CNNM1, ZNF57, NFATC2, ARID4A, TLR5, POLE2, ZNF600, OXCT1, CCNE2, NUMB,
IL12A, SHPRH, BTAF1, ALAS1, B3GNT2, HECW2, OR2AK2, MNT, CYP27C1, ADAM28, ZNF496, B3GNT5, BCOR, DPF2, SNX1, NEK1, PCGF6, HOXA13, UGT2B4, RARRES1, DDX60, LILRP2, SLC10A2, GTF3C3, DLX3,
CCL7, SERPINA12, ZNF77, PCDHA10, USP17L1, ZNF626, TMEM14A, ATP6V0D2, RASAL1, ARSL, FLT1, CEPT1, SERTAD3, MSL2, FNDC3B, DLAT, ELF5, CABLES1, UNKL, SLC25A33, SLIT2, HSPA1B, TRIM31, GABRB2, HNRNPH3,
ADAM17, RBBP7, DCHS1, ITGA2B, SLC18A2, RC3H2, RCN2, ZNF333, GRK7, GNS, HCN1, MAP3K13, PRKX, SLC16A7, PCDHGC3, ZNF117, SARS1, MTRR, MORC3, ADGRL2, PRDM1, TECTA, ATP2B1, NUCB1, CLIP1,
TRPC3, GRIN3A, AFF4, PEX1, SGO1, ZNF16, CYP24A1, ADAR, ACYP1, KRT3, KCNJ8, USP17L3, BEGAIN

Decreased fitness (344):
RB1CC1 SPRY4 ARL2-SNX15 ESRRA POLD1 DEPP1 PCDHGA2 SKA2 INS-IGF2 H3-4 ZNF423 TCF7 AQR RNPS1 APC SLC25A20 SNX15 TNFSF12-TNFSF13 TK1 GRM6 TARDBP FGF8 GFOD2 SF3B3 RHBDL1
CCDC71 SKI HNRNPM ULBP3 PRPF38A CRP RRN3 RP1 GATA6 ZFX MEN1 FFAR2 GTPBP1 UBE2D1 SLC6A18 RBM10 SPIB RGS19 CCNK SLC28A3 RBM26 EIF4A1 GMIP KRAS RPL23AP64
IK ST3GAL3 MAFF DIP2A MIB2 RASGEF1C AKR7L AKR7A3 CALML4 AP3D1 POLR1F FER MRPL12 COPE WEE1 LRPPRC CSNK1A1 CACNA1I RPL31 RPS15A POLD4 CLN8 IKBKG CTNNB1 FGF17
HECTD2 PDF UBA2 HRH2 MAPK4 PAN2 SENP3-EIF4A1 RPS18 CTCF SYT15 PRP4K RAB14 CTNNBL1 SYT7 SNAPC2 PI4KA GJB1 KCMF1 CHRFAM7A TNFSF14 BAG6 CD36 UBE2D3 TRIM62 SLC30A9
ERH ZKSCAN4 DARS1 RBM8A LIMS1 ACACA SRP19 BMPR2 NFKBIB DHX29 PLIN3 CHUK IRS2 EIF6 GPX6 C1RL EXO1 TPR MEX3C H2BC14 GNE PLA2G3 AIRE NSMCE1 ZNF571
PRPF6 YWHAE KCNB2 CCL5 LHB DNM1L RPS6KB1 PGD ZBTB45 GALK2 ZNF236 PPIE RPS6KL1 PPA1 MED20 ZIK1 ADA2 GSC DYNLT3 PI4KAP2 SLC36A2 CASP6 ROCK2 MAN2A1 NRL
NEDD8 MTHFR PIK3CA RBP5 QSOX1 CD8B NME7 VCP REG1B GH2 COPA MED16 KHSRP MLLT1 CPB1 NDUFB2 PARP1 C6orf118 ZKSCAN1 OIT3 VHL ZFP36L2 CXCL6 ST6GALNAC6 H2BC3
TMPRSS11B RBX1 HNF1B ECE1 C17orf75 NAA15 PI4KAP1 ZNF160 CLCA2 NUMA1 FOXB1 SRRT RAB6B AHCYL1 CDK2 CCT5 TMEM94 PDIA6 CDC5L SMG6 HNRNPH1 AJAP1 HSD17B1 CLCA1 KLK11
EHHADH HNRNPK DHX15 SLC4A7 PLK3 PCK1 WNT1 GLS RPS27A NDUFB7 SLC25A3 SGPP2 ARPIN-AP3S2 MBNL1 ISY1 TM7SF2 DLD SAE1 RHD TNFSF12 TAF1B ZNF320 ZNF738 WDR33 CSNK2B
ZCCHC13 KRTAP23-1 TAF13 DDX21 AKT1 HRAS SLU7 IGF2 OR3A1 SH3TC1 TCF4 TRRAP NAPA RPS3A FYN MT3 MEX3B NCBP1 DCTN1 GSR RPS17 PPP4R1L DHX8 NPM1 ZNF500
NMNAT1 PHKG2 GJA1 CHRM4 PPP1CB H2BC5 CYP2A6 ABL2 KPNA3 GPR119 CCNL1 UGCG PTPRCAP CAMK2G TRIM49 EIF3G PEDS1 IL17C PHKG1 KIFC1 STON1-GTF2A1L AK3 CD7 HSPA8 SF3A2
NPTXR MAP2K6 H2AC25 MAB21L2 STX4 PIM1 LIMD1 DHPS SLA2 PPARGC1B DDX47 OLFML2B PRDM4 PCDHA8 H3C8 TPO BLOC1S1 CLCNKB ZFP91-CNTF PPM1G GTF2A1 BPTF MED26 SLC4A2 EBNA1BP2
ZNF211 AGPS CBLL1 FOXA1 PKD2 TRIP13 GSK3A SLC10A5 GOT2 YME1L1 ACR NOTCH1 WNT5A L3MBTL2 CRKL CD3G COBL RPS3 REPIN1 SLC17A5 COX6A1 AKR7A2 KRT73 ZNF813 NCAN
SFSWAP KCTD8 LYRM7 BAG1 SORCS2 CHEK1 UBL4B RPL5 WFDC12 ADHFE1 GNG7 RBM25 WBP11 SUMO2 PNPLA8 HPGDS C4BPB FZD9 SLX9
